Set: bcl
Species: Homo sapiens
Database: Harmonizome dataset GeneRIF Biological Term Annotations
Set type: biological term
Association: gene-biological term associations from literature-supported statements describing functions of genes
Measurement: association by literature curation

Genes (17):
ADIPOQ, AKT1, BCL2, BCL3, CR2, EGFR, IFN1@, IGF1, ITGB2, NCAM1, NR3C1, PDGFB, PIK3CG, SOCS3, TNFAIP3, TNIP3, TRAF1
